Organism: Canis lupus familiaris
Source: Gene Ontology annotations
Aspect: biological process
Evidence codes: IEA electronic annotation

Genes annotated directly (2):
- EGR1 (early growth response 1): involved in, IEA
- ENPP2 (ectonucleotide pyrophosphatase/phosphodiesterase 2): involved in, IEA

GO term: estrous cycle
A type of ovulation cycle, which occurs in most mammalian therian females, where the endometrium is resorbed if pregnancy does not occur.
Identifier: GO:0044849
Parent terms: is a ovulation cycle
